Phenotype: Abnormal bowel sounds
Species: Homo sapiens
Database: Human Phenotype Ontology gene annotations
Description: An anomaly of the amount or nature of abdominal sounds. Abdominal sounds (bowel sounds) are made by the movement of the intestines as they promote passage of abdominal contents by peristalsis.
Identifier: HP:0030142
Parent terms: is a Abdominal symptom
Child terms with annotated genes: Hyperactive bowel sounds (3); Lack of bowel sounds (2)

Genes with this phenotype in their diseases (5):
- CAV1 (caveolin 1): Diffuse cutaneous systemic sclerosis (ORPHA:220393, occasional)
- CCN2 (cellular communication network factor 2): Diffuse cutaneous systemic sclerosis (ORPHA:220393, occasional)
- CCR6 (C-C motif chemokine receptor 6): Diffuse cutaneous systemic sclerosis (ORPHA:220393, occasional)
- HLA-DRB1 (major histocompatibility complex, class II, DR beta 1): Diffuse cutaneous systemic sclerosis (ORPHA:220393, occasional)
- IRF5 (interferon regulatory factor 5): Diffuse cutaneous systemic sclerosis (ORPHA:220393, occasional)

Further genes annotated to more specific terms (5):
ATRX, POLG, SDHD, SLC5A1, TYMP
